choline binding
Homo sapiens, Gene Ontology annotations

Binding to choline, the amine 2-hydroxy-N,N,N-trimethylethanaminium.

Identifier: GO:0033265
Parent terms: is a cation binding
Aspect: molecular function
Evidence codes: IEA electronic annotation; TAS traceable author statement

Genes annotated directly (1):
- CRP (C-reactive protein): enables, TAS PMID:2477488

Genes annotated directly: enables, IEA (4):
ACP3, BCHE, FLVCR2, SLC5A7
